Disease: hyperthyroidism
Species: Saccharomyces cerevisiae S288C
Database: Alliance of Genome Resources disease annotations
Description: A thyroid gland disease that involves an over production of thyroid hormone.
Identifier: DOID:7998
Synonyms: hyperthyroid; overactive thyroid; primary hyperthyroidism
Parent terms: is a thyroid gland disease
Child terms with annotated genes: Graves' disease (8); thyrotoxicosis (4)
Evidence codes: IEA electronic annotation

Associated genes (13):
- CIT1 (citrate (Si)-synthase CIT1): implicated via orthology, IEA based on Cs (Rno)
- CIT2 (citrate (Si)-synthase CIT2): implicated via orthology, IEA based on Cs (Rno)
- CIT3 (citrate (Si)-synthase CIT3): implicated via orthology, IEA based on Cs (Rno)
- CTA1 (catalase A): marker via orthology, IEA based on Cat (Rno)
- CTT1 (catalase T): marker via orthology, IEA based on Cat (Rno)
- GLR1 (glutathione-disulfide reductase GLR1): marker via orthology, IEA based on Gsr (Rno)
- HMX1 (Hmx1p): marker via orthology, IEA based on Hmox1 (Rno)
- HYM1 (Hym1p): marker via orthology, IEA based on Cab39 (Rno)
- KEX2 (kexin KEX2): marker via orthology, IEA based on Pcsk1 (Rno)
- MCM7 (DNA replication licensing factor MCM7): marker via orthology, IEA based on Mcm7 (Rno)
- MET12 (methylenetetrahydrofolate reductase (NAD(P)H) MET12): marker via orthology, IEA based on Mthfr (Rno)
- MET13 (methylenetetrahydrofolate reductase (NAD(P)H) MET13): marker via orthology, IEA based on Mthfr (Rno)
- SOD1 (superoxide dismutase SOD1): implicated via orthology, IEA based on Sod1 (Rno)

Further genes annotated to more specific terms (8):
- BI2 (cytochrome b mRNA maturase bI2)
- BI3 (cytochrome b mRNA maturase bI3)
- BI4 (intron-encoded RNA maturase bI4)
- COB (cytochrome b)
- FPR1 (peptidylprolyl isomerase FPR1)
- LEU5 (coenzyme A transporter)
- OGG1 (8-oxoguanine glycosylase OGG1)
- PTP1 (tyrosine protein phosphatase PTP1)
